Organism: Rattus norvegicus
Source: Alliance of Genome Resources disease annotations
Evidence codes: IEA electronic annotation

Associated genes (1):
- Cela2a (chymotrypsin like elastase 2A): implicated via orthology, IEA based on CELA2A (Hsa)

Disease: abdominal obesity-metabolic syndrome 4
An abdominal obesity-metabolic syndrome that is characterized by obesity, hypertension, and early-onset coronary artery disease and that has material basis in heterozygous mutation in the CELA2A gene on chromosome 1p36.
Identifier: DOID:0080945
Synonyms: AOMS4
Parent terms: is a abdominal obesity-metabolic syndrome
